Organism: Mus musculus
Source: Gene Ontology annotations
Aspect: biological process
Evidence codes: IDA direct assay; IEA electronic annotation; IMP mutant phenotype; ISO sequence orthology

Genes annotated directly (5):
- Adat2 (adenosine deaminase, tRNA-specific 2): involved in, IMP PMID:40120092
- Disc1 (disrupted in schizophrenia 1): involved in, ISO; IEA
- Adat3 (adenosine deaminase, tRNA-specific 3): involved in, IMP PMID:40120092
- Zmiz1 (zinc finger, MIZ-type containing 1): involved in, IEA; ISO
- Foxg1 (forkhead box G1): acts upstream of or within, IDA PMID:22726835

GO term: pyramidal neuron migration to cerebral cortex
The migration of a pyramidal neuron precursor from the ventricular zone to the correct layer of the cerebral cortex.
Identifier: GO:0021852
Parent terms: is a cerebral cortex radial glia-guided migration; is a radial glia-guided pyramidal neuron migration; part of pyramidal neuron development
